Organism: Macaca mulatta
Source: Gene Ontology annotations
Aspect: biological process
Evidence codes: IEA electronic annotation

Genes annotated directly (2):
- NKX2-6 (NK2 homeobox 6): involved in, IEA
- TBX5 (T-box transcription factor 5): involved in, IEA

Further genes annotated to more specific terms (6):
TBX20, WT1, FLRT3, DLL4, BMP7, NOTCH1

GO term: pericardium development
The process whose specific outcome is the progression of the pericardium over time, from its formation to the mature structure. The pericardium is a double-walled sac that contains the heart and the roots of the aorta, vena cava and the pulmonary artery.
Identifier: GO:0060039
Parent terms: is a epithelium development; part of heart development
Child terms with annotated genes: pericardium morphogenesis (5); visceral serous pericardium development (1)
